Transcription factor: GSC2 (goosecoid homeobox 2)
Species: Homo sapiens
Database: ChEA3 tissue library, heart
Content: genes co-expressed with the factor in samples of this tissue

Co-expressed genes (300):
RP11-575M4.1, RP11-815J4.5, HELT, RAD23BP2, CYCSP48, RP11-758G22.1, RP1-85D24.2, AC010095.6, CKS1BP5, RP11-467N20.7, RP1-37N7.5, ATP5MC1P6, RP11-164C12.1, CST13P, RP4-724P12.1, RP11-958J22.2, RP11-164N20.2, VTA1P2, UBE2WP1, VTI1BP3, RP11-322A17.1, RP11-804M7.2, SPATA31A1, HPRT1P3, BLOC1S2P1,
HNRNPA1P18, RP11-160K17.1, AC007064.22, SUMO1P1, TMBIM7P, CT47B1, SNRPCP15, RP11-265G8.3, PRPF38AP1, RP1-73A14.1, AL139333.1, RP11-396C23.3, CTD-2060F24.1, EIF4EP5, HMGB3P11, GPR139, RP5-947P14.2, AC006509.4, AP000351.13, ENSAP1, RP5-884C9.3, BCRP9, PFN3, RP11-77B22.1, PTP4A1P7,
RP11-361A23.3, SEPHS1P7, RP11-393K19.1, RP11-395B20.2, TRBJ2-4, MTCO3P27, ARL2BPP2, RP3-461P17.6, CTD-2132H18.3, FARSBP1, RP11-325O24.1, AC079199.2, AP000351.4, DPPA2P2, RP4-785J1.1, RP4-801G22.2, KB-1410C5.4, RP11-325O24.2, AC008834.2, AC006989.2, RP11-536C10.11, OR5H3P, GAPDHP26, CTD-2017D15.1, RP11-76H14.5,
RPL12P46, CDK5P1, RP5-1128N12.2, CH17-38B12.4, TRBJ2-2, SPATA31A6, CTD-2347I17.1, TUBB8P10, NAP1L4P2, TRBJ2-6, IGLV1-62, IQCF6, HS3ST6, AC011998.4, OR4F15, LDHBP3, CTD-2533K21.3, POU5F1P2, RP11-290L1.7, RP11-331N16.1, FAM8A3P, FKBP4P8, RP11-60C6.6, RP11-72M10.5, B3GNT2P1,
ARL6IP1P1, AC016727.3, AC002314.4, OR7E1P, RIOK3P1, TRAJ47, UBE2V1P8, RP11-616M22.9, AC063979.1, AC079767.3, RP11-216P16.7, KRTAP4-6, PPY2P, MTND1P26, RP11-1O2.2, RPL12P3, OR2M1P, RP4-562D20.2, RP13-313G19.2, RP11-339D20.1, TRAJ35, RP11-234P3.4, IGLV3-13, OR2AJ1, RP11-134N8.2,
BTF3P15, CYP4F9P, RP11-143E21.1, RP11-22K10.1, RP11-521P1.1, RP11-585K6.2, RP11-688D15.1, RP11-715L17.1, RP13-483F6.2, AC023347.2, IGKV2OR22-3, TRBJ2-5, CTD-2533K21.1, RP11-76E17.1, AC132479.4, CTD-2008P7.7, NTF6G, NANOGP10, RP4-724P12.2, RP11-369J21.11, SAPCD2P4, MAGEB16, OR52A4P, OR5H14, RP11-573M3.4,
TPRX2, KLF3P2, HOXD12, PSMC1P13, RP11-622A1.1, RPL39P25, RP11-434J24.2, KB-1582A10.1, RP11-699A7.1, OR10AG1, CTC-518B2.8, RP11-384D10.1, RP11-335M9.1, RPL31P54, CYCTP, RPL12P5, EEF1A1P37, RP11-1H8.6, AZGP1P2, HSPE1P23, RP11-810K23.7, RP6-204F4.2, BOLA3P1, WBP1LP4, HSPD1P21,
RP11-344N17.9, PRAMEF20, RPS3AP52, DEFB112, OR5M4P, RP11-737F10.1, SSX9P, TXNP3, RP11-46D6.4, RP11-356M17.1, RP11-183C12.1, RP11-1113C11.2, APOOP2, RPL17P46, AC006160.8, CTC-457E21.7, ELK1P1, FTLP16, MRPL42P3, OR9G1, RP11-213N20.1, RP11-229C3.4, RP11-424E7.5, RP11-507A3.1, RP11-66B24.3,
RP11-78E6.1, SLC25A15P2, SUMO2P4, RP11-476M19.1, RPL30P1, NF1P12, RP4-590F24.1, RP11-216P16.4, OR10H1, RP11-305F5.2, CNOT4P1, AC104306.4, MTND3P19, OR5H1, OR5M8, OR8J1, RP11-247C2.1, RP11-697E23.1, RP11-712C7.2, TRMT112P1, CHMP1AP1, AC098592.6, SIAH1P1, AC011753.6, EIF4A1P13,
ACTL9, KRTAP9-2, RP11-84O12.3, RP11-457D20.1, RP11-451O18.1, RPL30P16, SPANXN2, CFTRP1, OR51A7, CYB5AP5, AP1S2P1, OR6K6, LYPLA2P3, AB019438.66, ABC12-47043100G14.2, ABC8-43014700C16.1, ABC9-43961700F1.1, ABHD17AP7, AC004386.3, AC005040.3, AC005042.1, AC005176.3, AC005626.3, AC005794.1, AC006070.12,
AC006133.3, AC006335.10, AC006445.1, AC006499.9, AC007064.29, AC007136.1, AC007322.3, AC007322.5, AC007967.2, AC008622.1, AC008641.1, AC008746.10, AC008984.5, AC008984.6, AC009121.1, AC009237.13, LINC03052, AC009237.6, AC009480.4, AC009491.1, AC009518.3, AC009892.2, AC009969.1, AC010086.5, AC010141.1,
AC010141.6, AC010141.8, AC010154.2, AC010518.2, AC010518.3, AC011380.1, AC012363.1, AC015818.6, AC016734.1, AC018902.1, AC019185.3, AC022210.1, AC023274.4, AC026449.1, AC037482.2, AC055866.1, AC063956.1, AC063956.2, AC069499.1, AC073130.2, AC078974.2, AC079150.2, AC083939.1, AC087651.1, AC090955.5
